# increased replication fork arrest at RTS1 barrier

Organism: Schizosaccharomyces pombe
Source: PomBase single-locus phenotype annotations

A cellular process phenotype observed in the vegetative growth phase of the life cycle in which replication fork arrest at the RTS1 barrier (normally located in the mating-type region) occurs to a greater extent than normal.

Genes whose perturbation gives this phenotype (1):
- rtf1 (RNA polymerase I termination factor Rtf1): rtf1+ (wild_type, Overexpression, Other) PMID:33568651

Identifier: FYPO:0007679
Parent terms: is a abnormal replication fork arrest
